GO term: histone H4K20me2 reader activity
Species: Macaca mulatta
Database: Gene Ontology annotations
Description: A histone reader that recognizes a histone H4 dimethylated at lysine 20.
Identifier: GO:0140005
Parent terms: is a histone H4 reader activity
Aspect: molecular function
Evidence codes: IBA biological aspect of ancestor; IEA electronic annotation

Genes annotated directly (1):
- TP53BP1 (tumor protein p53 binding protein 1): enables, IEA; IBA

Genes annotated directly: enables, IEA (4):
- KDM4A (lysine demethylase 4A)
- L3MBTL2 (L3MBTL histone methyl-lysine binding protein 2)
- MBTD1 (mbt domain containing 1)
- TTLL12 (tubulin tyrosine ligase like 12)
